Set: visceral vascular congestion
Species: Mus musculus (genes given as human orthologs)
Database: Harmonizome dataset MPO Gene-Phenotype Associations
Description: obstruction of the normal flux of blood within the blood vessel network of the internal organs enclosed within the cavity of the body, such as the thoracic, abdominal, endocrine, and pelvic organs (Mammalian Phenotype Ontology, MP_0010017)
Link: http://www.informatics.jax.org/searches/Phat.cgi?id=MP:0010017
Set type: phenotype
Association: gene-phenotype associations from phenotyping studies of knockout mice
Measurement: association by various assays depending on phenotype

Genes (33):
- PIKFYVE (phosphoinositide kinase, FYVE-type zinc finger containing)
- KIFAP3 (kinesin associated protein 3)
- TFAP2B (transcription factor AP-2 beta)
- CXCR4 (C-X-C motif chemokine receptor 4)
- LPL (lipoprotein lipase)
- ADIPOQ (adiponectin, C1Q and collagen domain containing)
- PECAM1 (platelet and endothelial cell adhesion molecule 1)
- SLC14A2 (solute carrier family 14 member 2)
- RUNX2 (RUNX family transcription factor 2)
- PTGER4 (prostaglandin E receptor 4)
- EPHA3 (EPH receptor A3)
- SHC1 (SHC adaptor protein 1)
- ABCA3 (ATP binding cassette subfamily A member 3)
- HEY2 (hes related family bHLH transcription factor with YRPW motif 2)
- MORF4L1 (mortality factor 4 like 1)
- DNM1L (dynamin 1L)
- PTGIS (prostaglandin I2 synthase)
- SLIT3 (slit guidance ligand 3)
- SPTA1 (spectrin alpha, erythrocytic 1)
- PNPLA2 (patatin like domain 2, triacylglycerol lipase)
- TMEM38B (transmembrane protein 38B)
- CCN3 (cellular communication network factor 3)
- ACE2 (angiotensin converting enzyme 2)
- GYS1 (glycogen synthase 1)
- GBE1 (1,4-alpha-glucan branching enzyme 1)
- NOS3 (nitric oxide synthase 3)
- LIF (LIF interleukin 6 family cytokine)
- PDLIM7 (PDZ and LIM domain 7)
- EPAS1 (endothelial PAS domain protein 1)
- ABCA5 (ATP binding cassette subfamily A member 5)
- TH (tyrosine hydroxylase)
- LDB3 (LIM domain binding 3)
- ABCA12 (ATP binding cassette subfamily A member 12)
